Set: lipopolysaccharide transport
Species: Homo sapiens
Database: Harmonizome dataset GO Biological Process Annotations 2015
Description: The directed movement of lipopolysaccharides into, out of or within a cell, or between cells, by means of some agent such as a transporter or pore. A lipopolysaccharide is any of a group of related, structurally complex components of the outer membrane of Gram-negative bacteria. Lipopolysaccharides consist three covalently linked regions, lipid A, core oligosaccharide, and an O side chain. Lipid A is responsible for the toxicity of the lipopolysaccharide. (Gene Ontology, GO_0015920)
Link: http://amigo.geneontology.org/amigo/term/GO:0015920
Set type: biological process

Genes (2):
- LBP (lipopolysaccharide binding protein)
- SCARB1 (scavenger receptor class B member 1)
